myo1e
Homo sapiens, Harmonizome dataset GeneRIF Biological Term Annotations

myosin IE. This gene encodes a member of the nonmuscle class I myosins which are a subgroup of the unconventional myosin protein family. The unconventional myosin proteins function as actin-based molecular motors. Class I myosins are characterized by a head (motor) domain, a regulatory domain and a either a short or long tail domain. Among the class I myosins, this protein is distinguished by a long tail domain that is involved in crosslinking actin filaments. This protein localizes to the cytoplasm and may be involved in intracellular movement and membrane trafficking. Mutations in this gene are the cause of focal segmental glomerulosclerosis-6. This gene has been referred to as myosin IC in the literature but is distinct from the myosin IC gene located on chromosome 17. [provided by RefSeq, Jan 2012] (NCBI Entrez Gene Database, 4643)

Set type: biological term
Association: gene-biological term associations from literature-supported statements describing functions of genes
Measurement: association by literature curation

Genes (2):
- MYO1E (myosin IE)
- NEIL1 (nei like DNA glycosylase 1)
